Organism: Homo sapiens
Source: miEAA, miRPathDB WikiPathways mature

microRNAs (19):
hsa-miR-148a-3p, hsa-miR-2861, hsa-miR-196b-5p, hsa-miR-582-5p, hsa-miR-365a-3p, hsa-miR-6076, hsa-miR-21-3p, hsa-miR-494-3p, hsa-miR-7-5p, hsa-miR-21-5p, hsa-miR-92a-1-5p, hsa-miR-34a-5p, hsa-miR-146a-5p, hsa-miR-26b-5p, hsa-miR-29a-3p, hsa-miR-224-5p, hsa-miR-4506, hsa-miR-6797-3p, hsa-miR-155-5p

microRNA set: Nanomaterial induced apoptosis
